# ALTENUSIN

Organism: Homo sapiens
Source: Probes & Drugs

Targets (11):
- RECQL (RecQ like helicase): biochemical pActivity 4.4
- PHKA2 (phosphorylase kinase regulatory subunit alpha 2): biochemical pActivity 5.55
- SMPD2 (sphingomyelin phosphodiesterase 2): biochemical pActivity 4.7
- POLB (DNA polymerase beta): biochemical pActivity 4.7
- TGR: biochemical pActivity 6.8
- GAA (alpha glucosidase): biochemical pActivity 4.8
- POS-1: biochemical pActivity 4.51
- MAPK1 (mitogen-activated protein kinase 1): biochemical pActivity 4.8
- MAPT (microtubule associated protein tau): biochemical pActivity 4.6
- MCL1 (MCL1 apoptosis regulator, BCL2 family member): biochemical pActivity 5.38
- KDM4E (lysine demethylase 4E): biochemical pActivity 4.85
